GO term: ubiquitin-like protein transferase activity
Species: Saccharomyces cerevisiae S288C
Database: Gene Ontology annotations
Description: Catalysis of the transfer of a ubiquitin-like from one protein to another via the reaction X-ULP + Y = Y-ULP + X, where both X-ULP and Y-ULP are covalent linkages. ULP represents a ubiquitin-like protein.
Identifier: GO:0019787
Synonyms: small conjugating protein transferase activity
Parent terms: is a aminoacyltransferase activity; is a catalytic activity, acting on a protein
Child terms with annotated genes: ubiquitin-protein transferase activity (96); Atg12 transferase activity (1); NEDD8 transferase activity (2); SUMO transferase activity (13); ubiquitin-like protein conjugating enzyme activity (14); ubiquitin-like protein ligase activity (77)
Aspect: molecular function
Evidence codes: IEA electronic annotation

Genes annotated directly (3):
- ATG10 (E2-like conjugating enzyme): enables, IEA
- ATG3 (Atg3p): enables, IEA
- UBC12 (NEDD8-conjugating protein UBC12): enables, IEA

Further genes annotated to more specific terms (112):
APC1, APC11, APC2, APC4, APC5, APC9, ASI1, ASI3, ASR1, ATG12, ATG16, ATG5, ATS1, BRE1, BSC5, BUL1, BUL2, CDC16, CDC23, CDC26, CDC27, CDC34, CDC4, CDC53, CST9,
CUL3, CWC24, DAS1, DCN1, DIA2, DMA1, DMA2, DOC1, ELA1, ELC1, ETP1, FAP1, FYV10, GRR1, HEL1, HEL2, HRD1, HRD3, HRT1, HRT3, HUL4, HUL5, IPA1, IRC20, ITT1,
KRE29, LEE1, MAG2, MDM30, MMS2, MMS21, MOT2, MPE1, NFI1, NSE1, NSE3, NSE4, NSE5, PEP5, PEX10, PEX12, PEX2, PEX4, PIB1, PRP19, PSH1, RAD16, RAD18, RAD5, RAD6,
RAD7, RKR1, RMD5, RSP5, RTT101, SAF1, SAN1, SIZ1, SKP1, SLX5, SLX8, SMC5, SMC6, SNT2, SSL1, SSM4, SWM1, TOM1, TUL1, UBC1, UBC11, UBC13, UBC4, UBC5, UBC6,
UBC7, UBC8, UBC9, UBR1, UBR2, UCC1, UFD2, UFD4, UFO1, ULS1, WSS1, YBR062C
